# Jackson-Weiss syndrome

Organism: Danio rerio
Source: Alliance of Genome Resources disease annotations
Evidence codes: IEA electronic annotation

A syndrome characterized by craniosynostosis, midfacial hypoplasia, and foot malformations that has material basis in heterozygous mutation in the FGFR2 gene on chromosome 10q26.13.

Associated genes (3):
- fgfr2 (fibroblast growth factor receptor 2): implicated via orthology, IEA based on FGFR2 (Hsa)
- fgfr1a (fibroblast growth factor receptor 1a): implicated via orthology, IEA based on FGFR1 (Hsa)
- fgfr1b (fibroblast growth factor receptor 1b): implicated via orthology, IEA based on FGFR1 (Hsa)

Identifier: DOID:0111337
Synonyms: acrocephalosyndactyly Jackson Weiss type; craniosynostosis, midfacial hypoplasia, and foot abnormalities; craniosynostosis-midfacial hypoplasia-foot abnormalities syndrome; enlarged great toes and craniofacial abnormalities; JWS
Parent terms: is a autosomal recessive disease; is a syndrome; is a craniosynostosis; is a Congenital Foot Deformities
